HOXC4 (homeobox C4)
Homo sapiens, ChEA3 tissue library, innate immunity

Content: genes co-expressed with the factor in samples of this tissue

Co-expressed genes (300):
HOXA10, RP11-578F21.10, HOXA13, GOLGA8N, RP11-555K2.2, HOXC5, GOLGA8R, CLEC2A, ADGRA2, RP11-12A20.6, GOLGA8M, BOD1L2, HOXA9, HOXC10, AC055876.1, HOXA11, ERLIN1, H3C3, H3C2, BMI1, UROC1, GFI1, CAB39L, GLO1, CLEC2B,
MYB, H2BC13, RP11-382B18.5, CTSG, PDCD6IPP2, IRX3, PDK1, RP11-578F21.13, COX8C, HOXA3, MCIDAS, LYST, GOLGA8J, PDYN, H2BC17, H2AC13, RAB44, PPARGC1A, AC159540.14, CYP11B1, KRT18P60, RNF220, NDUFB4P6, CTD-2566J3.2, ANKRD27,
PRTG, H3C10, UHRF2P1, PRB4, CCDC136, FDFT1, HOXC6, H2AC11, AFF2, H2BC7, ANKRD30BL, SETDB2, RP11-162G10.1, H2BC11, MEIS1, H3C15, H3C14, ANKRD28, MKRN5P, TMEM247, RP11-134N8.2, RP11-578F21.6, CCDC144A, ZNHIT1P1, H2BC5,
S100P, RP11-815J4.6, CLTCL1, SLC26A9, SLC25A12, ANKRD36C, H3C7, PRB2, COMMD3, CCDC15, MYCBP2, AL590762.10, ZNF318, RP3-431A14.4, H4C11, GALK2, CUL7, KIF28P, CCDC144BP, STAR, H2AC17, NXF3, ACP4, TAX1BP1, OR52B4,
SNRPGP14, H2AC21, LL0XNC01-73E8.1, VCX3A, HOXA6, CEP152, RP11-534P19.1, RPL23AP17, PAQR6, GOLGA8Q, MRPL42P6, LAMP5, MSRB3, RAB37, RP11-632K20.7, UNC79, SPAG6, CTB-52I2.4, H2AC4, AZU1, ACSS1, ARHGAP11A, TMC3, H2BC4, ACKR5,
MAP7D3, RP11-332E19.1, H4C2, SOHLH2, CTD-2540L5.9, CUL9, UBR2, VPS13A, DENND3, ARHGAP8, KIZ, USP32P1, AC104058.1, DHCR7, TSC22D3, HPS4, HERC2P9, RP11-75A9.3, FBXO9, ANKRD36, ATP8B4, PRB3, CTD-2010I16.1, STRCP1, ATP8B3,
NKTR, H2AC12, FBXO10, CEP192, FLI1, KLC4, MST1, LMO1, H2BC14, RLIM, PHF3, CDCA7L, ESYT2, RP11-403E24.1, KLRF2, CICP4, TGM5, RP11-30B1.1, LINC03040, VPS13C, FAM27E3, AC079448.1, SLC15A2, AK2, GML,
STK35, RP4-814D15.1, EIF4E3, ARIH1, CREB3L2, SORL1, WHAMMP2, NRXN3, FANCB, NT5DC3, ZNF33BP1, PIWIL4, CCNG1, RP11-568G11.4, RAB27B, TRPM7, TLN2, SMAD3, H4C8, H4C9, DDX3P1, FOXN4, ZDHHC20P1, MYSM1, H2BC3,
STARD9, SUGP2, SYCP2, TNN, AC018712.2, TIGD1, TAF1, SNRPEP9, DCST2, INSR, ARMH1, CTC-432M15.3, GOLGA8S, NSMAF, EDEM3, SRSF11, ELOA3P, DIAPH2, STXBP5L, ZBED6, XK, PRSS37, ICE2, MSH5, KBTBD11,
MST1P2, RNF39, H2BC21, PDS5A, DTWD1, TPP2, GOLGA2P3Y, PTAR1, SIGLEC27P, DNM1P46, SHPRH, RPS18, ALDH18A1, RPS12P31, DLX1, OLA1, CCDC14, DYNC1I2, MTR, KCNJ13, MAPK12, ANAPC1, H4C5, STAG2, PPP3R1,
ZNF518A, RP11-1023L17.2, ELOA3BP, CST7, NBPF9, BNIP3P42, RP11-12A20.4, RP11-777B9.5, PHKA2, SMC1B, CAD, USP48, ZNF101P2, RPL4, HERC2, CLDN18, C1QTNF8, PXK, RP11-439E19.6, H2BC9, SNHG32, MID1IP1, SLC17A9, QTGAL, NBAS,
RBM44, IRF2BP2, PHACTR3, VPS8, MYO9A, H3C13, TBC1D20, RFX7, CEACAMP1, ACSS2, EIF3E, CYP46A1, H1-2, RP11-219A15.1, ZNF133, RP11-312P21.2, KRT2, SHOC1, CHRND, ARFGEF1, WNT8B, RP11-329J18.4, PARP16, HERC1, ARID1B
